microRNA set: Chromosome UScaf3737
Species: Sus scrofa
Database: miEAA, miRBase Chromosomes mature

microRNAs (1):
ssc-miR-1307
